proton motive force-driven mitochondrial ATP synthesis
Sus scrofa, Gene Ontology annotations

The chemical reactions and pathways resulting in the formation of ATP driven by transport of protons across a mitochondrial membrane to generate an electrochemical gradient (proton-motive force).

Identifier: GO:0042776
Parent terms: is a proton motive force-driven ATP synthesis; part of oxidative phosphorylation
Aspect: biological process
Evidence codes: IBA biological aspect of ancestor; IEA electronic annotation

Genes annotated directly: involved in, IBA (10):
A0A287A2B0, A0A287BMJ3, A0A287BN31, A0A287BQK5, A0A8W4F7B9, A0A8W4FN03, ATP5F1B, ATP5PO, ATP8, K7GS22

Genes annotated directly: involved in, IEA (5):
MIMS2, ATP5F1C, ATP5ME, ATP5PB, STOML2
